GPC4 (Homo sapiens): relations recorded in curated interaction databases

GPC4 interacts with ABHD17A (IntAct/BioGRID) [PMID 21516116]; ACP5 (HPRD) [PMID 12009023]; ADAM21 (IntAct/BioGRID) [PMID 28514442]; ADGRE4P (BioGRID) [PMID 33961781]; AKAP9 (BioGRID) [PMID 21516116]; ALK (IntAct/BioGRID) [PMID 35384245]; ASCC2 (BioGRID) [PMID 26344197]; BAG3 (BioGRID) [PMID 23824909]; BRICD5 (BioGRID) [PMID 33961781]; C1orf54 (BioGRID) [PMID 33961781]; CAMKV (IntAct/BioGRID) [PMID 28514442, 32707033, 33961781]; CANX (BioGRID) [PMID 35271311]; CCNC (IntAct/BioGRID) [PMID 21516116]; CCNF (BioGRID) [PMID 36114006]; CD36 (BioGRID) [PMID 31484922]; CEACAM8 (BioGRID) [PMID 33961781]; CLEC12B (BioGRID) [PMID 33961781]; CLEC4E (BioGRID) [PMID 34709727]; COL18A1 (HPRD) [PMID 11336704]; CSNK2A2 (IntAct/BioGRID) [PMID 23455922]; DPP4 (BioGRID) [PMID 34709727]; EZH2 (BioGRID) [PMID 36517590]; FGF1 (BioGRID) [PMID 33961781]; FGF2 (BioGRID/HPRD) [PMID 11066092]; FGF4 (BioGRID) [PMID 33961781].
GPC4 interacts with GABARAP (IntAct) [PMID 20562859]; GPC6 (IntAct/BioGRID) [PMID 28514442, 33961781]; GPR183 (IntAct/BioGRID) [PMID 26186194, 28514442, 33961781]; HADHA (BioGRID) [PMID 33961781]; HBEGF (BioGRID) [PMID 33961781]; HPN (BioGRID) [PMID 33961781]; HSPA5 (BioGRID) [PMID 33961781]; IQCB1 (IntAct/BioGRID) [PMID 21565611]; L1TD1 (IntAct) [PMID 25702638]; LARP7 (BioGRID) [PMID 29845934]; LCN6 (BioGRID) [PMID 33961781]; LMBR1L (BioGRID) [PMID 31073040]; LRRTM3 (BioGRID) [PMID 33961781]; LRRTM4 (BioGRID) [PMID 33961781]; MAN1A1 (BioGRID) [PMID 33961781]; MINK1 (IntAct/BioGRID) [PMID 32640226, 32707033]; MPPE1 (IntAct/BioGRID) [PMID 28514442, 33961781]; PDPK1 (IntAct/BioGRID) [PMID 31980649, 32707033]; PICK1 (IntAct/BioGRID) [PMID 32296183]; PIK3R3 (BioGRID) [PMID 35271311]; PTEN (BioGRID) [PMID 26561776]; PTPRD (BioGRID) [PMID 25624497]; PTPRF (BioGRID) [PMID 25624497]; PTPRS (BioGRID) [PMID 25624497]; PYHIN1 (IntAct/BioGRID) [PMID 25665578, 28077445].
GPC4 interacts with REL (BioGRID) [PMID 27609421]; RELA (BioGRID) [PMID 27609421]; RIPK4 (IntAct/BioGRID) [PMID 26972000]; SCGB2A1 (BioGRID) [PMID 33961781]; SCGB2A2 (IntAct/BioGRID) [PMID 28514442, 33961781]; SNCA (BioGRID) [PMID 36634849]; SOX2 (IntAct/BioGRID) [PMID 23667531]; SPCS1 (BioGRID) [PMID 33961781]; SPCS2 (IntAct/BioGRID) [PMID 28514442, 33961781]; SPICE1 (IntAct/BioGRID) [PMID 26638075]; SQSTM1 (IntAct/BioGRID) [PMID 20562859]; SRF (IntAct) [PMID 35016035]; SRP14 (BioGRID) [PMID 33961781, 35271311]; SRP9 (BioGRID) [PMID 35271311]; ST14 (BioGRID) [PMID 33961781]; TFCP2 (BioGRID) [PMID 31501420]; TMED10 (BioGRID) [PMID 35271311]; TMPRSS13 (BioGRID) [PMID 33961781]; TMPRSS2 (BioGRID) [PMID 34709727]; TNIP1 (BioGRID) [PMID 36898370]; TOP3B (BioGRID) [PMID 34709727]; YAP1 (BioGRID) [PMID 31501420].